Organism: Xenopus laevis
Source: Alliance of Genome Resources disease annotations
Evidence codes: IEA electronic annotation

Associated genes (3):
- prkg2.L (protein kinase cGMP-dependent 2 L homeolog): implicated via orthology, IEA based on PRKG2 (Hsa)
- acp5.S (acid phosphatase 5, tartrate resistant S homeolog): implicated via orthology, IEA based on ACP5 (Hsa)
- acp5.L (acid phosphatase 5, tartrate resistant L homeolog): implicated via orthology, IEA based on ACP5 (Hsa)

Further genes annotated to more specific terms (13):
- cfap410.S (cilia and flagella associated protein 410 S homeolog)
- col2a1.L (collagen, type II, alpha 1 L homeolog)
- col2a1.S (collagen, type II, alpha 1 S homeolog)
- fn1.L (fibronectin 1 L homeolog)
- fn1.S (fibronectin 1 S homeolog)
- gpx4.L (glutathione peroxidase 4 L homeolog)
- gpx4.S (glutathione peroxidase 4 S homeolog)
- pam16.L (presequence translocase associated motor 16 L homeolog)
- pam16.S (presequence translocase associated motor 16 S homeolog)
- pcyt1a.L (phosphate cytidylyltransferase 1A, choline L homeolog)
- plcb3.L (phospholipase C beta 3 L homeolog)
- trpv4.L (transient receptor potential cation channel, subfamily V, member 4 L homeolog)
- trpv4.S (transient receptor potential cation channel, subfamily V, member 4 S homeolog)

Disease: spondylometaphyseal dysplasia
An osteochondrodysplasia characterized by platyspondyly (flattened vertebrae) and marked hip and knee metaphyseal lesions.
Identifier: DOID:0112295
Synonyms: SMD; spondylometaphyseal dysplasia (Smd); spondylometaphyseal dysplasias
Parent terms: is a osteochondrodysplasia
Child terms with annotated genes: spondylometaphyseal dysplasia Kozlowski type (2); spondylometaphyseal dysplasia Algerian type (2); spondylometaphyseal dysplasia corner fracture type (2); spondylometaphyseal dysplasia Sedaghatian type (2); axial spondylometaphyseal dysplasia (1); spondylometaphyseal dysplasia with cone-rod dystrophy (1); spondylometaphyseal dysplasia with corneal dystrophy (1); spondylometaphyseal dysplasia Megarbane-Dagher-Melike type (2)
